N-[(1R)-1-(DIHYDROXYBORYL)-3-METHYLBUTYL]-N-(PYRAZIN-2-YLCARBONYL)-L-PHENYLALANINAMIDE
Homo sapiens, Harmonizome dataset DrugBank Drug Targets

Link: http://www.drugbank.ca/drugs/DB07475
Set type: drug
Association: protein-drug associations by manual literature curation
Measurement: association by literature curation

Genes (14):
PSMB1, PSMA6, PSMB2, PSMB6, PSMB3, PSMA3, PSMB7, PSMA7, PSMA4, PSMA5, PSMA2, PSMB4, PSMA1, PSMB5
